Organism: Homo sapiens
Source: ChEA3 tissue library, muscle
Content: genes co-expressed with the factor in samples of this tissue

Co-expressed genes (299):
ARHGAP42, FIGN, TJP1, CXXC4, PKP2, NUDT4, DAB1, TANC2, PRICKLE1, DNAJC6, DENND5B, FGD6, TRIM24, CCDC141, DPP3P2, EPB41L3, KDM6A, MYOCD, KCNH7, PTPRD, MARK1, CACNB2, AFF2, DIP2B, CBX5,
GRIP1, REST, CTTNBP2, FRMD4B, CADPS, ASXL3, KIF21A, NLK, ZMYM3, TBX20, ERBB4, RYR2, DSP, VWDE, PCDH7, NSUN7, SGPP2, RP11-549A6.1, RAB3IP, FGF10, STRBP, RBFOX2, SEC61A2, NEBL, INTS6L,
PPP1R13B, HCN4, FBN2, ARMH4, ERC2, ETV1, LIX1, KIAA1958, RUNX1T1, XPR1, ATP1B2, SLC8A1, TDRP, AC080125.1, WNK3, USP51, SALL1, ZMAT4, HDAC1P2, ILDR2, ATP1A1, CBL, GAPDHP49, PDK1, MLLT10,
SGPL1, COX6CP13, FAM184A, CIMAP3, RP11-98H4.4, ZNF134, ST7, RP11-98H4.1, RALYL, PHC1P1, SETD5, ELAPOR2, RP11-415I12.2, TBX5, OR5BH1P, MAML3, ISL1, PLEKHG4B, ARID2, BEND3, MYL4, ALPK2, TGFB2, CHD4, TOX,
HIGD1AP6, PHF21A, CDH2, FAM169A, SALL2, MACROH2A1, SORCS3, AC010980.2, TET1, PALM2AKAP2, SHROOM2, GCNT2, HTR1B, NAV2, DCAKD, RP11-113C12.4, SLC38A1, ZC4H2, ACVR1B, MEX3A, RBPMS, EZR, CHKA, LAPTM4B, TNFRSF19,
ARID3B, SLC39A10, RP11-15H20.8, ATXN7L3B, ZNRF3, KIF26B, GATA4, CYFIP2, ZNF521, CACNA1D, OR13K1P, CHD7, RP11-556G22.1, NREP, RBPMS2, DNAJC5G, CORIN, RP11-93M12.1, CCNJL, AFDN, PLAGL2, ABI2, MYEF2, NETO1, DPY19L2P1,
ZKSCAN8, SENP1, RSF1, DLG3, BMP2, SPSB4, KDM5B, RELN, SKIDA1, CGNL1, RP11-777F6.3, BMP5, OR13H1, ZMYM2, MID1, ACVR2B, MTUS2, ECM1P2, TMEM200C, ZNF827, NOL4L, TRIM33, ZBTB39, IGSF3, WEE1,
RP11-255H23.2, ZNF211, RNF38, KHDRBS2, SLC6A16, TRIM71, CSRNP3, PANK3, MAPK4, RP13-726E6.2, CDH3, KCNJ5, ITSN1, CTC-260E6.7, ARID1A, GJA3, MYCN, SMARCC1, GSK3B, PHB1P2, SIPA1L2, PROX1, LDHB, CCDC160, RASL11B,
AC021876.4, SNAP91, RPS26P21, GTF3AP2, PDLIM1P4, SH3BGRL2, MCC, IGF2BP1, MEF2A, VANGL2, PBX3, OR1AA1P, CERS6, ANOS2P, FGF18, AL121578.5, PCDHA3, GGA2, ZNF711, SORD, RP11-573M3.3, KEL, MATCAP2, KCNIP4, CRIPTO,
KCNN2, TRIM17, TECRL, ARSDP1, ATF7IP2, AKIRIN1, MPDZ, TNNT2, GNAS, MTND2P23, TMEM163, CTPS2, RP6-149D17.1, RP11-274E6.1, CRLS1, KRT8P24, GUCY1A1, RP11-351E7.2, EMP2, SPECC1L, RP11-300D11.3, FBH1, UBXN2B, NINL, RHOBTB3,
GDF11, STOX2, ZNF254, TPM1, MED12L, FRAS1, G3BP2, SUPT20H, HIC2, KLHL42, NLGN3, NAALAD2, TP53BP2, SH3GL3, IGF2BP3, PHC1, GTF2F2P1, DISC1, CNTN5, SLC30A3, MAPK1IP1L, ADGRL3, ERC1, PDCL3P3, KCNMB4,
OR51B3P, MEIS2, MACROH2A2, DRC2, RP11-269G24.8, SRSF12, PPFIA2, RP11-214K3.5, DNAJC19P8, OCLM, RP11-846F4.10, FERMT1, DOK6, NANOGP2, ENTPD4, CCDC181, AKAP17BP, MYRFL, KDM1A, GFY, GPR19, ZNF702P, RANP9, EPHA4

Transcription factor: ZNF608 (zinc finger protein 608)
